hematopoietic stem cell proliferation
Rattus norvegicus, Gene Ontology annotations

The expansion of a hematopoietic stem cell population by cell division. A hematopoietic stem cell is a stem cell from which all cells of the lymphoid and myeloid lineages develop.

Identifier: GO:0071425
Synonyms: hemopoietic stem cell proliferation
Parent terms: is a stem cell proliferation; part of hemopoiesis
Aspect: biological process
Evidence codes: IEA electronic annotation; ISO sequence orthology; ISS sequence or structural similarity

Genes annotated directly (9):
- Arih2 (ariadne RBR E3 ubiquitin protein ligase 2): involved in, ISO
- Wnt5a (Wnt family member 5A): acts upstream of or within, ISO | involved in, ISO
- Gba1 (glucosylceramidase beta 1): acts upstream of or within positive effect, ISO
- Mir145 (microRNA 145): acts upstream of or within positive effect, ISO
- Mir143 (microRNA 143): acts upstream of or within positive effect, ISO
- Wnt10b (Wnt family member 10B): acts upstream of or within, ISO | involved in, IEA; ISO
- Cd34 (CD34 molecule): involved in, ISS; ISO
- Mecom (MDS1 and EVI1 complex locus): involved in, ISO
- Ang (angiogenin): involved in, ISO

Genes annotated directly: acts upstream of or within, ISO (9):
Babam1, Ctc1, Dab2, Fubp1, Nkap, Prg4, Sart3, Shb, Wnt1

Genes annotated directly: involved in, IEA; ISO (4):
- Etv6 (ETS variant transcription factor 6)
- Wnt2b (Wnt family member 2B)
- Ythdf2 (YTH N6-methyladenosine RNA binding protein F2)
- Sfrp2 (secreted frizzled-related protein 2)
